# prostate

Organism: Homo sapiens
Source: Enrichr library Enrichr Users Contributed Lists 2020
Set type: gene lists contributed by users
Resource: https://maayanlab.cloud/Enrichr

Genes (120):
ABCC4, ADAMDEC1, ADH1A, ADH1B, ADH1C, AGR2, AGTR1, ANK2, ASPA, ATF3, BCHE, BGN, BMP2, BMP5, CA12, CADM1, CAPN6, CCDC178, CD24, CD300LG, CD36, CDH1, CDH11, CEMIP, CFD,
CHRDL1, CILP2, CNR1, COL10A1, COL11A1, COLGALT2, COMP, CXCL10, CYP1B1, DCLK1, DIO2, DKK1, DLK1, EDNRB, EFEMP1, EMP1, ENC1, ENPP2, ESR1, EVI2A, EXOSC7, F2RL1, FABP4, FAM107A, FAM13C,
FAP, FHL1, FN1, FOSB, FOXA1, GOLM1, GPM6A, GPRC5A, GPX3, GREM1, GRK5, GRP, HTR2B, HYMAI, IGSF10, IL33, INHBA, ITGBL1, ITM2A, KCNK3, KLK1, KRT14, KRT18, LOXL2, MATN3,
MEG3, MEOX2, MICAL2, MIR452, MMP1, MMP11, MMP13, MMP9, NELL2, NKX3-1, NKX3-2, NPY, PCDH7, PDE2A, PDLIM5, PENK, PON3, POSTN, PPARG, PPL, PTGFR, PTGS2, PTX3, RBM47, SCN3A,
SEMA3E, SFRP4, SPP1, SRPX, SRPX2, SULF1, TFPI, TGFBR3, THBS4, THSD7A, TIMP4, TNFSF4, TNXA, TNXB, TPD52, TSPAN7, VCAN, VDR, WT1, ZBTB16
